# RFX3 (regulatory factor X3)

Organism: Homo sapiens
Source: ChEA3 tissue library, upper GI
Content: genes co-expressed with the factor in samples of this tissue

Co-expressed genes (300):
DYNC2H1 ARMC3 AKAP9 DNAH7 KATNBL1P6 DRC12 AC026348.1 CCDC17 ZBBX PSENEN ADGB TMEM174 TMEM190 HSPE1P25 LRRIQ1 RP11-481N16.1 DNAAF1 NPM1P52 CIB4 RP11-175P19.2 ZNF859P RSPH10B AGR3 ANKRD66 CD164L2
RP11-21M7.2 CFAP47 DNAH10 BEST4 AADAC PTRH1 ASXL2 CDHR4 CFAP91 RGS22 LRRC71 DNAI1 LDLRAD1 EFHC1 C11orf16 PDCL3P4 MAT1A HYDIN DNAH9 CIMAP1B RP11-175B9.2 RPL19P18 NEK5 RPSAP9 DTHD1
ODAD2 RP1 CFAP44 CDHR3 STYXL2 NME5 TTC23L CAPS RP11-340E6.1 RP11-229A12.2 ODF2L TMEM231 RP11-569D9.5 PRSS30P KIF27 ECT2L CES1 DIO1 CFAP210 SLC16A6P1 FXYD3 CFAP100 DLEC1 CCDC33 LRRC10B
EPB41L4B RFX2 CFAP43 CFAP70 DRC3 BBOF1 SLC7A2 CCDC78 CFAP96 SPAG6 TIGD4 CES4A CCL15 CIMIP1 CFAP57 CIMIP2A DPY30 ANO7L1 VWA3A CFAP126 RPL29P2 CLN8 TMEM151B ALG1L1P ENPP4
POU4F1 LRRC23 SLC27A2 USP50 TRAPPC8 TMEM59 SERAC1 TFF3 DZIP1L UBXN10 TMEM232 DRC7 SELPLG AK7 DNAI4 ZNF204P ERLN IQUB SLC2A12 MAPK15 MOK AL928654.7 FANK1 NEK10 DNAJC16
C19orf18 OTUD1 FAM47E DNAH6 NTAN1P2 TMEM138 NPHP1 ANKDD1B MS4A8 MSTO2P HOGA1 RNF43 RPS23P10 DZIP3 ERICH3 PIERCE2 DYNLT1 CFAP65 CCDC66 ANKUB1 DNAH12 RP11-2I17.1 PTPRA NSD3 IFT38
MTREX CLXN CTD-2272G21.2 TRIM34 GET1 SNTN MYO3A TOGARAM2 TTC21A CFAP157 SPATA6 PAQR3 CEP126 DYNLRB2 LRRC39 TTC34 GAS2L2 CFAP73 SRSF4 HNF1B CST6 FAM86JP DYNC2I1 MAP1A RNASE4
AK9 THAP7 MORN5 RPL18P11 RSPH1 SLC35E4 IFT57 DRC9 XPA RGPD2 CCDC190 WEE2 GCSAM TSNAXIP1 RGS9 CCDC170 EFCAB6 SH3GL3 ENPP5 CAPSL CLINT1 CFAP276 MAP3K19 DENND6B PPEF1
MINDY4 CFAP206 OR10AE1P PPP1R42 RUFY2 CELF1 HHLA2 SPMIP6 LRTOMT CIMAP3 CIB1 MAP9 TMC3 SLC6A5 CABCOCO1 RSPH3 TSPAN3 DRC4 VWA2 AKAP6 RPL23AP73 KIF19 ANKRD36 SNRPCP9 DRC1
ANKS3 DNALI1 RP1-13D10.3 USP43 REEP1 HSPA1L RP11-561N12.6 CCDC162P COQ4 RPS3AP47 WDR86 RAB28P3 WI2-1896O14.1 NME7 DOCK10 RPL37P3 RP11-74C1.2 SPATA3 RAB28P2 SON C20orf96 MAPRE3 CTD-3105H18.14 UBE2NL HSP90AB4P
CCDC74B GON7 KLRG1 DNAI7 TPR RP11-444E17.6 ZFHX2 ANKK1 SCCPDH CFAP221 SOX2 UBXN2B RP11-318G8.2 CRYGS PHOX2A DCANP1 DYNLT5 OLFM1 HSBP1 CCDC188 CD24 IPO8P1 CCDC61 KLHL32 MTND1P8
ALDOAP1 RP11-386I23.1 DEUP1 GPBAR1 RP11-608O8.2 GCC2 DRD2 AGBL2 TPPP3 TTC29 TNNI3 GJB7 TMEM67 RP11-392E22.9 RPL12P31 RABL2B TEKT4 FSTL5 LKAAEAR1 WDR31 HNRNPA3P6 UCP2 SPPL3 ARGLU1 PIH1D2
